# MAZ (MYC associated zinc finger protein)

Organism: Homo sapiens
Source: ChEA3, Enrichr query co-occurrence library
Content: the 300 genes that most often appear with the factor in gene lists submitted for enrichment analysis

Co-occurring genes (297):
NCOA3, BHLHE40, HMGA1, TRIM28, TRAF3, PKM, MRPS7, MRPS12, ALDOA, ACTB, TUBB2A, PXDN, DDR2, AURKB, JUND, MYC, FASN, HOOK2, PFN1, PKN1, EGR1, LRIG1, HNRNPL, TCF7L1, UBTF,
HNRNPU, H2AX, HDGF, GAPDH, PTMA, ARHGDIA, JUNB, RCC2, EEF2, FOS, CFL1, EIF5A, ITM2C, DDOST, ENO1, HSP90AB1, HHAT, TUBA1B, JUN, PRKCSH, DNPEP, MCM7, CDKN1A, CTDSP2, HSPA8,
ACTG1, KHSRP, ARID1A, YBX1, NCOR2, SET, RPLP0, TLE5, POLR1G, MYBL2, MLF2, ATXN2L, VIM, PLEC, CALR, RPS2, KPNB1, POLR1B, BSG, PTMS, NFIC, TMPO, HSP90AA1, YWHAZ, STMN1,
GNPDA1, LMNB1, SMARCA4, HOOK1, DDIT4, PTBP1, ILF3, GNAI2, SRMS, HMGB2, EPRS1, FSCN1, HNRNPA2B1, P4HB, UBC, SLC7A5, DNMT1, KIF22, PRRC2A, LMNA, PABPC1, POLR2A, SLC3A2, HNRNPUL1, UBE2S,
RPS15, TOP2A, EEF1A1, MARCKSL1, CELSR1, PRNP, RARA, PRMT1, MYH9, E2F1, AKT1, PLK1, RRM2, PDPK1, SRSF1, BRD2, LDHA, SREBF1, HNRNPAB, RAN, CALM3, CDK4, SFPQ, MIDN, EIF4G1,
CDT1, SNRPB, RACK1, ZFP36L1, HNRNPF, MKI67, U2AF2, GDF15, ACTN4, CIRBP, CDC20, SOX4, ABCB1, HNRNPA1, RPL36, NUCLEOLIN, H2AZ1, RPL8, TXNIP, FOXM1, DPYSL2, FTH1, EZH2, ZFP36L2, FANCA,
MTCH1, MKNK2, SRRM2, FKBP4, GNAS, ANP32B, RPS14, SSRP1, FLNA, HNRNPH1, CKB, NR5A1, HNRNPA0, RPL3, DUSP12, HMGB1, ZBTB7A, MXI1, VEGFA, MCM3, ID3, PARP1, CCND1, MTA1, SLC25A21,
FUS, GPX4, EIF4A1, NFE2L1, SRSF2, RPL35, TOMM40, MCL1, RCC1, FKBP8, SQSTM1, RHOB, HNRNPC, AHNAK, HMGN2, CHD4, FOSL2, HSPB1, NFIX, RPS5, FOXO3, HNRNPD, YWHAE, IRF2BP2, H1-10,
RPS11, RPL18, MRPL13, TAGLN2, TUBA1C, SLC1A5, FADS1, RPL11, SERBP1, RPS3, IER2, NPM1, MCM4, HSPD1, SNRNP70, YY1, PPIA, KPNA2, SLC38A2, GLUL, CEBPB, BIRC5, TFRC, SLC2A1, FLNB,
NASP, RPL28, ZYX, TUBB4B, ATP2A2, PCBP1, NR2F6, SRCAP, PTP4A3, MRPL41, TRIM8, GNB2, MAX, ADRM1, SP1, GRK2, RPS19, MCM5, S100A9, RPL13A, RPLP2, CIC, PGAP3, UHRF1, DHCR24,
RPS9, VARS1, KLF13, GPX1, CKS2, RPS24, SERPINH1, RPSA, DDX5, DBN1, BANF1, DEK, SREBF2, UBE2C, H1-2, TSC22D1, GSTP1, RPL19, PPP1R14B, KIF2C, TPI1, TUBA1A, PTPRF, LSM4, ATF4,
PCBP2, LDLR, KLF6, MCM6, RPS16, MAPK3, NACC1, TPT1, EIF4B, STAT3, GTF2I, ETF1, FBL, HNRNPM, EHMT2, CHD3, KLF10, USF2, LARP1, ID2, WNK1, STIP1
